Organism: Homo sapiens
Source: ChEA3 tissue library, other lower GI
Content: genes co-expressed with the factor in samples of this tissue

Co-expressed genes (300):
CCDC66, NRG4, GPR135, SPDYA, AC026348.1, ZNF680, RWDD3, NDUFAF6, SNRNP48, CCDC39, ORC2, ZNF493, RP3-382I10.7, IRAK4, ZNF14, KLHDC1, THOC2, ZNF737, ZNF197, ZNF195, GTPBP10, ZNF708, LRRC34, RP11-597D13.7, ZNF595,
DNAI4, AGBL3, KRR1, ZNF439, TAF1B, CTD-2245F17.3, ZNF440, EIF4E, PLEKHG7, ASB14, RUNDC3B, TTC33, AACSP1, ZNF546, DTWD2, SREK1, SLX4IP, ZNF540, PAPOLG, SEPTIN14, ZNF529, DYNC2LI1, ZNF252P, CTDSPL2, CBR4,
EMC2, PP2D1, AC007000.10, PDE6C, CCT6A3P, GLIPR1L2, ASB4, ZNF470, CEP83, RP11-454L9.2, SPPL2A, CCDC138, RP11-526D8.11, RP11-586E1.1, UEVLD, CARF, AL354822.1, RP13-210D15.8, ZNF230, TLCD4-RWDD3, FSD1L, RBM41, ZMYM6, EIF4EP1, TAS2R20,
UTS2B, NPIPB9, CTD-2062F14.2, SANBR, SENP7, BAZ1A, HAUS3, CEP70, ZNF799, ZNF326, ZNF626, ZFYVE16, ZNF37BP, RBMXL1, FRRS1, PURA, FAM76B, U2SURP, ZNF180, INSL4, PRPF40A, SMIM14, MRPL42, TMEM232, VCPKMT,
MTRF1, RGS22, PNISR, RP11-110I1.5, VNN3P, DHX36, RPS6KB1, ZNF812P, KATNBL1, RP11-814E24.3, MLLT10P1, CEP290, SNX16, DNAL1, ZMYM5, DENND6A, RFXAP, RP11-474D14.2, ALG6, FBXO22, ATG4C, ZNF253, SUV39H2, MTND4P23, EFCAB7,
ZNF605, ELOCP19, CEP43, ZNF568, ZNF354A, ATXN3, NAA16, AL596220.1, RP11-313J2.1, AC008914.1, CHORDC1, STK31, RBM48, MDH1B, SLC30A4, KRT17P7, TVP23B, APLF, MAGOH2P, SLFN12, ZNF214, RP11-64D22.1, CTD-2561J22.2, GMFB, RP11-536L3.4,
CATSPERE, SCAF11, CTD-2623N2.3, ZMYM1, FRA10AC1, ARL13A, CTC-493P15.2, ZNF887P, SLC22A16, MAP9, LYRM7, RP3-468K18.6, GPR137C, HESX1, TAF13, DNAJC28, ZNF597, ARL14EP, MTMR7, IMPG1, SLF1, ZNF350, DYNLT2, BTBD8, IQUB,
GGNBP1, CLHC1, HOOK3, PMS1, KRIT1, CCDC82, N4BP2L2, ZNF441, SYT14, GCFC2, TAF1A, XRCC4, ZNF85, CUL5, AC069282.6, GIN1, C2orf69, CTD-2124B8.2, IFT81, PAIP1P1, POLE2, SLC68A2P, DUS4L, RP11-397J20.1, SPEF2,
ZNF397, AP005901.1, DCAF17, RGR, ZNF781, NOXRED1, ZNF763, ZKSCAN1, SMC6, RPGR, PSMD12, ARID4A, G2E3, ZNF816, MTREX, RP11-517P14.7, ZNF566, PHEX, ZNF836, STAM2, KRR1P1, RP11-678L1.1, BNIP3P17, SYCP2, AC008746.5,
TRMT13, EFCAB13, CNTN3, EEF1AKMT2, SPRY3, RP11-255H23.2, OSTCP1, ZNF100, RP11-295H24.3, ICA1L, CEP44, TMEM167B, ZNF667, PPHLN1, CRYZP1, RP11-724O16.1, TDRD6, TERF1, CWC22, ZNF625-ZNF20, TAS2R14, RP11-255H23.5, SMC5, ABCA11P, ZNF107,
ZNF136, C4orf33, DNAJB14, CALM2P2, ZNF257, TSLIG2, TRIM60P18, ZNF480, SPATA31G1, TYW5, ZNF727, ZNF816-ZNF321P, TRNT1, ZPBP2, ZNF615, ZNF675, CLK4, LECT2, CENPQ, CCP110, SCAI, TRMT9B, VN1R83P, RRH, PPIL4,
HMGB1, RP11-192M23.1, CTA-246H3.11, BMPR1B, PHACTR3, LRRC39, ZBED8, POLR2KP1, FRG1GP, CTAGE7P, PIAS2, ARID4B, BNIP3P26, ANKRD26, NUDT13, NEMF, SLC33A1, FGFR1OP2, OTUD6B, WDR5B, MIER1, GXYLT1, DCD, ZNF17, RP11-115N12.1

Transcription factor: ZNF487 (zinc finger protein 487)
